glutamine synthetase activity
Schizosaccharomyces pombe, Gene Ontology annotations

Catalysis of the reaction: ATP + L-glutamate + NH4+ = ADP + H+ + L-glutamine + phosphate.

Identifier: GO:0004356
Synonyms: glutamate-ammonia ligase activity
Parent terms: is a ammonia ligase activity
Aspect: molecular function
Evidence codes: IBA biological aspect of ancestor; IDA direct assay; IEA electronic annotation; IMP mutant phenotype

Genes annotated directly (1):
- gln1 (glutamate-ammonia ligase Gln1): enables, IDA (part of ammonia assimilation cycle) PMID:13760; IDA (part of ammonia assimilation cycle) PMID:28982178; IMP PMID:2900077; IDA PMID:7773104; 2 more
